nucleus (part 2 of 2)
Xenopus laevis, Gene Ontology annotations

A membrane-bounded organelle of eukaryotic cells in which chromosomes are housed and replicated. In most cells, the nucleus contains all of the cell's chromosomes except the organellar chromosomes, and is the site of RNA synthesis and processing. In some species, or in specialized cell types, RNA metabolism or DNA replication may be absent.

Identifier: GO:0005634
Synonyms: cell nucleus
Parent terms: is a intracellular membrane-bounded organelle
Child terms with annotated genes: nuclear envelope (170); nuclear lumen (913); nuclear inclusion body (4); nuclear protein-containing complex (525)
Aspect: cellular component
Further genes annotated only to more specific terms: 553
Evidence codes: IC inferred by curator; IDA direct assay; IEA electronic annotation; IMP mutant phenotype; ISA sequence alignment; ISS sequence or structural similarity; NAS non-traceable author statement

Genes annotated directly: located in, IEA, continued:
med7.S, med8.L, med8.S, med9.L, med9.S, mef2a.S, mef2c.L, mef2c.S, mef2d.L, mef2d.S, meig1.L, meig1.S, meis2.L, men1.L, meox2.S, mespb.S, mettl18.S, mettl3.L, mettl6.L, mettl6.S, mex3b.L, mex3b.S, mex3c.L, mex3c.S, mex3d.L,
mex3d.S, mga.L, mical2.L, mical2.S, mid1ip1.L, mid1ip1.S, mideas.L, mideas.S, midn.L, midn.S, mier1.L, mier1.S, mier2.L, mier2.S, mier3.L, mier3.S, mif4gd.L, mif4gd.S, mindy3.S, mis12.L, mis12.S, mis18a.L, mis18a.S, mitf.L, mitf.S,
mix1.L, mixer.L, mixer.S, mki67.S, mkks.L, mkrn2.L, mkx.L, mkx.S, mlh1.S, mllt1.L, mllt1.S, mllt10.L, mllt10.S, mllt11.L, mllt11.S, mllt3.L, mllt3.S, mllt6.L, mlx.L, mlx.S, mlxip.S, mlxipl.L, mms19.L, mms22l.L, mnat1.L,
mns1.L, mns1.S, mnt.L, mnt.S, mnx1.L, mnx1.S, mob2.L, mok.L, morc2.L, morc2.S, morc3.2.L, morc3.2.S, morc3.S, morf4l1.L, morf4l1.S, mphosph10.L, mphosph8.L, mphosph8.S, mre11.L, mrgbp.L, mri1.L, mrtfa.L, mrtfb.L, mrtfb.S, msc.L,
msgn1.L, msh2.L, msh6.L, msi1.L, msi1.S, msl2.L, msl2.S, msl3.L, msrb1.L, msx1.L, msx1.S, msx2.L, msx2.S, mta1.L, mta1.S, mta2.L, mta2.S, mtap.L, mtdh.L, mtdh.S, mtf2.L, mtf2.S, mtpn.L, mtpn.S, mtrex.L,
mtus1.L, muc1.S, mus81.L, mustn1.L, mutyh.L, mvp.L, mvp.S, mxd1.L, mxd1.S, mxd3.L, mxd3.S, mxd4.L, mxd4.S, mxi1.L, mxi1.S, myb.S, mybbp1a.L, mybl1.S, mybl2.L, mybl2.S, myc.L, myc.S, mycbp.L, mycbp.S, mycbp2.L,
mycl.L, mycl.S, mycn.L, mycn.S, myef2.L, myef2.S, myf5.L, myf5.S, myf6.L, myf6.S, mynn.L, myo6.L, myo6.S, myocd.L, myocd.S, myod1.L, myod1.S, myog.L, myog.S, myos.L, myos.S, mypn.L, mypn.S, mypop.L, myrf.L,
myt1.L, myt1.S, n4bp1.L, naa10.L, naa10.S, naa30.L, naa40.L, naa40.S, naa50.L, nab1.L, nab1.S, nacc1.L, nacc1.S, nacc2.L, nacc2.S, naf1.L, nampt.L, nampt.S, nap1l4.S, narf.L, nasp.L, nasp.S, nav2.L, nav2.S, nbn.L,
ncapd2.S, ncapd3.L, ncapg.L, ncapg2.L, ncaph.S, ncaph2.L, ncbp1.L, ncbp1.S, ncoa1.L, ncoa1.S, ncoa2.L, ncoa3.S, ncoa4.S, ncoa6.S, ncor1.L, ncor1.S, ncor2.S, ndc80.L, ndc80.S, ndor1.L, ndufaf3.L, nedd4.L, nedd4.S, neil2.L, neil3.L,
nelfb.L, nelfcd.L, nelfe.L, nelfe.S, nemf.L, neurod1.L, neurod1.S, neurod2.L, neurod2.S, neurod4.L, neurod4.S, neurod6.L, nexmif.L, nf2.L, nf2.S, nfat5.L, nfat5.S, nfatc1.L, nfatc1.S, nfatc2.L, nfatc2.S, nfatc3.L, nfatc3.S, nfatc4.L, nfatc4.S,
nfe2l1.L, nfe2l1.S, nfe2l2.L, nfe2l2.S, nfia.S, nfib.L, nfil3.L, nfil3.S, nfix.S, nfkb1.L, nfkb1.S, nfkb2.L, nfkb2.S, nfkbil1.L, nfrkb.L, nfx1.S, nfxl1.L, nfya.S, nfyb.L, nfyb.S, nfyc.L, nfyc.S, ngdn.L, nhej1.S, nhp2.L,
nhp2.S, nif3l1.S, nip7.L, nipbl.L, nipbl.S, nkrf.S, nkx1-1.L, nkx1-1.S, nkx1-2.L, nkx1-2.S, nkx2-1.L, nkx2-2.L, nkx2-2.S, nkx2-3.L, nkx2-3.S, nkx2-4.L, nkx2-4.S, nkx2-5.L, nkx2-5.S, nkx2-6.L, nkx2-6.S, nkx2-8.L, nkx3-1.L, nkx3-2.L, nkx3-3.L,
nkx6-1.L, nkx6-2.L, nkx6-2.S, nkx6-3.L, nkx6-3.S, nlk.L, nlk.S, nmd3.L, nme7.L, nmi.L, nmi.S, nmnat1.L, noazfp.S, nob1.S, noc2l.S, noc3l.S, noc4l.L, noc4l.S, noct.L, nol10.L, nol11.L, nol11.S, nol7.L, nosip.S, not.L,
notch1.L, notch1.S, notch2.L, notch2.S, notch3.L, nova1.L, nova1.S, nova2.L, npas2.L, npas4.L, npat.S, npepps.L, npepps.S, npm2.L, npm2.S, npm3.L, npm3.S, nr0b1.L, nr0b1.S, nr0b2.L, nr0b2.S, nr1d1.L, nr1d2.L, nr1d2.S, nr1h2.L,
nr1h2.S, nr1h4.L, nr1h5.L, nr1h5.S, nr1i2.L, nr1i2.S, nr1i3.L, nr2c2.S, nr2c2ap.S, nr2e1.L, nr2e1.S, nr2e3.S, nr2f1.L, nr2f1.S, nr2f2.L, nr2f2.S, nr2f5.S, nr2f6.L, nr2f6.S, nr3c1.L, nr3c1.S, nr3c2.L, nr4a1.S, nr4a2.L, nr4a2.S,
nr5a1.L, nr5a2.S, nr6a1.L, nrde2.L, nrf1.L, nrf1.S, nrip1.L, nrip1.S, nsd1.L, nsd1.S, nsd2.L, nsd3.L, nsfl1c.L, nsfl1c.S, nsmce1.L, nsmce2.L, nsmce4a.L, nsmce4a.S, nsun2.S, nubp1.L, nubp1.S, nubp2.L, nudcd1.S, nudt6.L, nuf2.L,
nuf2.S, nup160.L, nup205.S, nup35.L, nup35.S, nup43.S, nusap1.L, nusap1.S, nutf2.L, nxf1.L, nxf1.S, nxn.L, nxn.S, nxt2.L, obsl1.L, odam.L, oga.L, oga.S, ogdh.L, ogfod1.L, ogt.L, oip5.L, ola1.L, ola1.S, onecut1.2.S,
onecut1.L, onecut1.S, onecut2.L, onecut2.S, onecut3.L, orc1.L, orc2.S, orc3.S, orc4.L, orc5.L, orc6.L, osbpl3.L, osbpl3.S, osbpl6.L, osbpl6.S, osr1.L, osr1.S, osr2.L, otp.L, otp.S, otud3.L, otud4.S, otud7a.L, otud7a.S, otud7b.L,
otud7b.S, otx1.L, otx1.S, otx2.L, ovol1.L, ovol2.L, ovol2.S, paf1.L, palm3.L, pan3.L, pan3.S, papola.L, papola.S, papolg.L, park7.L, park7.S, parn.L, parn.S, parp1.L, parp10.S, parp11.L, parp11.S, parp12.3.L, parp12.3.S, parp14l.L,
parp2.L, parp2.S, parp3.L, parp4.L, parp9.L, parpbp.L, patl1.L, patz1.L, patz1.S, pax1.S, pax5.S, pax6.L, pax6.S, pax7.L, pax7.S, pax8.L, pax8.S, pax9.L, paxbp1.L, paxbp1.S, paxip1.L, paxip1.S, pbx1.L, pbx2.S, pbx3.L,
pbx3.S, pcbd1.L, pcbd1.S, pcf11.S, pcgf1.L, pcgf1.S, pcgf2.L, pcgf2.S, pcgf3.S, pcgf6.L, pcif1.L, pcif1.S, pclaf.L, pcna.L, pcna.S, pcnp.L, pcnp.S, pdc.L, pdcd4.L, pdcd4.S, pdcd6.L, pdik1l.L, pdik1l.S, pdlim4.L, pdlim4.S,
pds5a.S, pdx1.L, pdx1.S, pdzd2.S, pelp1.L, per1.L, per2.L, per3.L, per3.S, pes1.L, pes1.S, pgr.L, pgr.S, phactr1.L, phax.L, phax.S, phc1.L, phc1.S, phc2.L, phc3.L, phf1.L, phf1.S, phf10.S, phf12.L, phf12.S,
phf14.L, phf20.L, phf20l1.L, phf20l1.S, phf23.L, phf8.L, phf8.S, phip.L, phip.S, phlpp1.L, phlpp1.S, phlpp2.L, phox2a.S, phox2b.L, phox2b.S, pias4.L, pias4.S, picalm.L, picalm.S, pif1.L, pik3c2a.L, pik3c2a.S, pik3cb.L, pik3cb.S, pik3r5.L,
pik3r5.S, pin1.L, pin1.S, pip4k2a.L, pip4k2a.S, pir.L, pitpna.L, pitpna.S, pitpnc1.L, pitx1.L, pitx2.S, pitx3.L, pkn1.L, pkn2.L, pkn2.S, pkn3.L, pkn3.S, pknox1.L, pknox1.S, pknox2.L, pknox2.S, pkp1.L, pkp1.S, pkp2.L, plaa.L,
plag1.L, plag1.S, plcb3.L, plcd4.L, plcd4.S, plekha1.L, plekha1.S, plekha2.L, plekhf1.S, plekho1.L, plk1.L, pmf1.L, pms1.S, pms2.L, pnck.L, pnkp.S, pola2.L, pold1.L, pold2.L, pold3.L, poldip2.L, poldip2.S, pole.L, pole2.L, pole3.L,
pole4.L, polh.S, polk.L, poll.L, polm.S, polq.L, polr1a.L, polr1b.L, polr1c.L, polr1d.2.L, polr1f.L, polr2a.L, polr2a.S, polr2b.S, polr2c.S, polr2d.L, polr2e.L, polr2e.S, polr2f.L, polr2f.S, polr2g.S, polr2h.L, polr2h.S, polr2j.L, polr2l.L,
polr2l.S, polr3a.L, polr3b.S, polr3c.S, polr3d.L, polr3e.L, polr3f.L, polr3g.L, polr3gl.L, polr3h.L, polr3k.S, pop1.L, pop4.L, pop7.L, pop7.S, pot1.L, pou2f1.L, pou2f2.L, pou2f2.S, pou2f3.L, pou2f3.S, pou3f1.L, pou3f2.L, pou3f2.S, pou3f3.S,
pou3f4.L, pou4f1.L, pou4f2.L, pou4f2.S, pou4f3.L, pou4f4.L, pou4f4.S, pou5f3.2.S, pou5f3.3.L, pou5f3.3.S, pou5f3.L, pou5f3.S, pou6f1.L, pou6f2.L, ppara.L, ppara.S, ppard.S, pparg.L, ppargc1b.L, ppargc1b.S, ppef1.L, ppie.L, ppil1.L, ppil2.S, ppil4.S,
ppm1a.S, ppm1e.L, ppm1e.S, ppm1g.L, ppm1g.S, ppp1cb.L, ppp1cc.L, ppp1cc.S, ppp1r10.L, ppp1r10.S, ppp1r13b.L, ppp1r13l.L, ppp1r13l.S, ppp1r7.L, ppp2ca.S, ppp2cal.S, ppp2cb.S, ppp2r3c.L, ppp2r5c.L, ppp2r5c.S, ppp3ca.L, ppp3ca.S, ppp3cb.L, ppp3cc.L, ppp3cc.S,
ppp4c.S, ppp4r3a.L, ppp4r3a.S, ppp4r3b.L, ppp4r3b.S, ppp5c.L, ppp5c.S, ppp6c.S, pprc1.L, ppwd1.L, ppwd1.S, prag1.L, prdm1.L, prdm1.S, prdm10.S, prdm11.L, prdm11.S, prdm12.L, prdm12.S, prdm14.L, prdm14.S, prdm15.L, prdm15.S, prdm16.S, prdm4.L,
prdm4.S, prdm5.L, prdm6.L, prdm6.S, prdm8.L, prdm8.S, prkaa1.L, prkaa2.L, prkaa2.S, prkaca.L, prkaca.S, prkca.L, prkca.S, prkcb.L, prkcb.S, prkcd.L, prkcd.S, prkdc.L, prkra.L, prkrip1.L, prmt3.S, prmt5.L, prox1.L, prp4k.L, prp4k.S,
prpf19.L, prpf3.S, prpf38b.L, prpf38b.S, prpf39.L, prpf39.S, prpf6.L, prpf8.S, prrx1.L, prrx1.S, prrx2.L, prrx2.S, prx.L, prx.S, psip1.L, psip1.S, psma1.L, psma1.S, psma2.L, psma3.L, psma3.S, psma4.L, psma4.S, psma5.L, psma5.S,
psma6.L, psma6.S, psma7.L, psma7.S, psmb1.S, psmb11.L, psmb2.L, psmb2.S, psmb3.L, psmb3.S, psmb4.L, psmb4.S, psmb5.L, psmb5.S, psmb6.L, psmb6.S, psmb7.2.L, psmb7.L, psmb7.S, psmb8.L, psmb9.S, psmc1.L, psmc1.S, psmc2.L, psmc3.S,
psmc3ip.L, psmc4.L, psmc5.L, psmc6.L, psmc6.S, psmd10.L, psmd10.S, psme3ip1.S, ptbp1.L, ptbp1.S, ptbp3.L, ptbp3.S, pten.L, pten.S, ptk2b.S, ptma.L, ptma.S, ptpa.L, ptpn13.L, ptpn23.L, ptpn23.S, pura.L, purg.L, pus1.S, pus7.L,
pwp1.S, pygo1.L, pygo1.S, pygo2.L, pygo2.S, qki.L, racgap1.L, racgap1.S, rad1.L, rad17.L, rad21.L, rad21.S, rad23b.L, rad23b.S, rad50.L, rad50.S, rad51c.L, rad51d.L, rad52.S, rad54l2.L, rad54l2.S, rad9a.L, rad9b.L, rae1.L, rae1.S,
rag1.L, rag2.S, rai1.L, rai1.S, ralbp1.L, ralbp1.S, ralgapa1.L, ralgapa2.L, ralgapa2.S, ran.S, ranbp3.L, ranbp3.S, ranbp9.S, rangap1.L, rangap1.S, rara.L, rara.S, rarb.L, rarb.S, rarg.L, rarg.S, raver1.L, raver1.S, raver2.L, raver2.S,
rax.L, rax.S, rax2.L, rax2.S, rb1.S, rb1cc1.L, rb1cc1.S, rbbp4.L, rbbp5.S, rbbp7.S, rbbp8.L, rbfox2.L, rbfox2.S, rbfox3.S, rbks.L, rbl1.L, rbl1.S, rbl2.L, rbm14.L, rbm14.S, rbm15.L, rbm15.S, rbm17.L, rbm20.L, rbm20.S,
rbm23.L, rbm24.L, rbm24.S, rbm38.L, rbm38.S, rbm39.L, rbm4.L, rbm42.S, rbm47.L, rbm4b.S, rbmx.L, rbpj.L, rbpms.L, rbpms.S, rbpms2.L, rbx1.L, rbx1.S, rcc1.L, rcc2.L, rcor1.L, rcor1.S, rcor3.S, rec8.L, recql.L, recql4.L,
relb.L, relb.S, rere.S, rev1.L, rev1.S, rev3l.L, rev3l.S, rexo1.L, rexo1.S, rexo4.L, rexo4.S, rfc1.L, rfc2.L, rfc3.L, rfc4.L, rfc5.L, rfc5.S, rfwd3.L, rfwd3.S, rfx1.L, rfx1.S, rfx2.L, rfx2.S, rfx3.L, rfx3.S,
rfx4.L, rfx5.S, rfx6.L, rfx7.S, rgs17.L, rgs17.S, rgs19.L, rgs19.S, rgs20.L, rgs20.S, rgs7bp.S, rgs8.S, rhno1.S, rida.L, rida.S, rif1.S, riox1.L, riox2.L, ripply2.L, ripply3.L, rita1.S, rlf.L, rlf.S, rmdn3.L, rmi1.L,
rmi2.L, rnaseh2b.L, rnf10.L, rnf11.L, rnf11.S, rnf111.L, rnf111.S, rnf14.4.L, rnf14.5.L, rnf14.5.S, rnf14.L, rnf146.S, rnf168.S, rnf169.L, rnf169.S, rnf2.L, rnf2.S, rnf20.L, rnf4.L, rnf4.S, rnf40.L, rnf40.S, rnf7.L, rngtt.S, rnpc3.L,
rnps1.L, rnps1.S, rock2.L, rock2.S, rora.L, rora.S, rorb.2.L, rorb.L, rorc.L, rpa3.L, rpa3.S, rpain.L, rpain.S, rpap1.L, rpap1.S, rpap2.L, rpl11.S, rpl23a.L, rpl23a.S, rpp25.L, rpp25.S, rpp25l.S, rprd1b.L, rprd1b.S, rps19.L,
rps19.S, rps3.L, rps3.S, rps3a.L, rps3a.S, rps6ka4.L, rps6ka5.L, rps7.L, rpsa.L, rpsa.S, rragc.S, rragd.L, rragd.S, rreb1.L, rreb1.S, rrp12.S, rrp1b.L, rrp1b.S, rrp9.L, rrs1.L, rrs1.S, rsbn1.L, rsbn1l.L, rsbn1l.S, rsf1.S,
rsl24d1.L, rsl24d1.S, rtel1.L, runx1.S, runx1t1.L, runx1t1.S, runx2.L, runx3.L, runx3.S, ruvbl1.L, ruvbl1.S, ruvbl2.L, ruvbl2.S, rwdd3.L, rxra.L, rxra.S, rxrb.L, rxrb.S, rxrg.L, rybp.L, rybp.S, ryk.L, ryk.S, s100pbp.L, saal1.L,
sack1g.L, sae1.L, safb.L, safb.S, sall1.L, sall1.S, sall2.S, sall3.L, sall3.S, sall4.L, sall4.S, sap130.L, sap130.S, sarnp.L, sarnp.S, sart1.S, satb1.L, satb1.S, satb2.S, saxo6.L, sbno1.S, scaf4.L, scaf4.S, scaf8.L, scin.L,
scmh1.L, scmh1.S, scml2.L, scml2.S, scml4.L, scrt1.S, scx.L, scx.S, sdcbp.L, sdcbp.S, sde2.L, sebox.L, selenbp1.L, selenbp1.S, sem1.S, senp6.S, sephs1.L, sertad4.L, sertad4.S, sesn2.L, sesn3.L, sesn3.S, set.L, set.S, setbp1.L,
setbp1.S, setd2.L, setd4.L, setd5.L, setd7.L, setdb1.L, setdb1.S, setmar.L, sf1.S, sf3a1.L, sf3a1.S, sf3a2.L, sf3a2.S, sf3a3.S, sf3b2.L, sf3b2.S, sf3b3.L, sf3b3.S, sf3b4.L, sf3b4.S, sf3b5.S, sf3b6.L, sf3b6.S, sfmbt1.L, sfmbt1.S,
sfmbt2.L, sfmbt2.S, sfswap.L, sfswap.S, sgf29.S, sgk1.L, sgk1.S, sgo1.L, sgo2.L, sgo2.S, sgta.S, sh3bgrl.L, sh3bgrl.S, sh3bgrl2.L, sh3bgrl2.S, sh3bgrl3.L, sh3bgrl3.S, sh3bp4.L, sh3bp4.S, shfl.S, shox2.L, shprh.S, sia2.S, siah1.S, sim1.L,
sim1.S, sim2.L, sim2.S, sin3a.L, sin3a.S, sin3b.L, sin3b.S, sirt1.L, sirt1.S, sirt5.L, sirt5.S, sirt6.L, sirt6.S, siva1.L, siva1.S, six1.L, six1.S, six2.L, six2.S, six3.L, six3.S, six4.S, six6.L, six6.S, skap1.S,
ski.L, ski.S, skic8.S, skil.L, skil.S, skor1.L, skor1.S, skp2.L, slbp.L, slbp.S, slc30a9.L, slc30a9.S, slc7a6os.L, slf1.L, sltm.L, sltm.S, slu7.L, slx1a.L, slx4.L, smad1.L, smad1.S, smad10.L, smad10.S, smad2.L, smad2.S,
smad3.L, smad3.S, smad4.L, smad4.S, smad6.2.L, smad6.L, smad6.S, smad7.L, smad7.S, smad9.L, smad9.S, smarca2.L, smarca2.S, smarca4.L, smarca4.S, smarca5.L, smarca5.S, smarcad1.S, smarcb1.L, smarcb1.S, smarcc1.L, smarcc2.L, smarcc2.S, smc1a.L, smc1a.S,
smc1b.L, smc2.L, smc3.L, smc3.S, smc4.L, smc6.L, smg1.S, smg5.L, smg6.L, smg7.L, smg7.S, smn1.L, smn1.S, smndc1.S, smox.S, smug1.L, smurf2.L, smurf2.S, smyd4.L, snai2.L, snai2.S, snai3.L, snapc3.L, snapc5.L, snapc5.S,
snca.L, snca.S, snip1.L, snip1.S, snrk.L, snrk.S, snrnp200.S, snrnp27.S, snrnp35.L, snrnp40.L, snrnp40.S, snrnp70.S, snrpa.S, snrpa1.L, snrpa1.S, snrpb.L, snrpb.S, snrpb2.L, snrpb2.S, snrpc.S, snrpd1.S, snrpd2.L, snrpd3.S, snrpe.L, snrpe.S,
snrpg.L, snrpg.S, sntg1.L, snu13.L, snupn.L, snw1.L, snw1.S, socs1.L, socs1.S, socs7.L, socs7.S, sod1.L, sod1.S, sox1.L, sox10.L, sox10.S, sox12.L, sox14.L, sox14.S, sox15.L, sox17b.L, sox21.L, sox21.S, sox3.L, sox4.L,
sox4.S, sox5.L, sox5.S, sox6.S, sox7.S, sox8.L, sox8.S, sp1.L, sp1.S, sp2.L, sp2.S, sp3.L, sp3.S, sp4.L, sp4.S, sp5.L, sp5.S, sp5l.L, sp5l.S, sp6.L, sp6.S, sp7.L, sp7.S, sp8.L, sp8.S,
sp9.L, sp9.S, spast.L, spata2.L, spata2.S, spc24.L, spc25.L, spdef.S, spen.L, spen.S, spi1.L, spi1.S, spib.L, spib.S, spic.S, spopl.L, spopl.S, spsb3.S, sptbn1.L, sra1.S, srcap.L, srcap.S, srebf1.L, srebf1.S, srebf2.L,
srebf2.S, srf.L, srf.S, srpk1.S, srpk3.S, srrm2.L, srrm3.L, srrm3.S, srrt.S, srsf1.L, srsf2.S, srsf5.L, srsf5.S, srsf6.L, srsf7.L, srsf7.S, srsf9.L, srsf9.S, ss18.L, ss18.S, ss18l1.L, ss18l1.S, ssb.L, ssb.S, ssbp2.L,
ssbp2.S, ssbp3.L, ssbp3.S, ssbp4.S, ssrp1.S, ssu72.L, stag1.L, stag1.S, stag2.L, stag2.S, stard9.L, stat1.L, stat1.S, stat2.L, stat2.S, stat4.L, stat5b.S, stat6.L, stat6.S, stip1.L, stk11.L, stk11.S, stk17a.L, stk17a.S, stk24.L,
stk24.S, stk35l.S, stk40.L, stk40.S, stn1.S, stpg1.L, strada.L, strada.S, stub1.L, stub1.S, sub1.L, sub1.S, suds3.L, suds3.S, sufu.L, sufu.S, sugp1.L, sugp1.S, sugp2.L, sumo1.L, sumo1.S, sumo2.L, sumo2.S, sumo3.L, supt16h.L,
supt16h.S, supt3h.L, supt4h1.L, supt5h.S, supt6h.L, supt7l.L, supt7l.S, surf6.L, suv39h1.L, suv39h1.S, suv39h2.L, suv39h2.S, suz12.L, suz12.S, swap70.L, swap70.S, sycp2l.L, sycp2l.S, sympk.S, tada1.L, tada2a.L, tada2b.L, tada2b.S, tada3.L, tada3.S,
taf1.L, taf10.L, taf11.S, taf12.L, taf12.S, taf13.S, taf15.L, taf15.S, taf2.L, taf2.S, taf3.L, taf3.S, taf4.L, taf4.S, taf4b.S, taf5.L, taf5.S, taf5l.L, taf5l.S, taf6.L, taf6l.S, taf7L.L, taf8.S, taf9b.L, taf9b.S,
tardbp.L, tardbp.S, tasor.S, tatdn1.L, tatdn3.L, tax1bp3.S, tbc1d1.L, tbc1d1.S, tbl1x.L, tbl1xr1.L, tbl1xr1.S, tbp.S, tbrg1.L, tbx1.L, tbx1.S, tbx15.L, tbx18.L, tbx18.S, tbx2.L, tbx2.S, tbx20.L, tbx21.L, tbx22.L, tbx22.S, tbx3.L,
tbx3.S, tbx4.L, tbx4.S, tbx5.L, tbx5.S, tbxt.2.S, tbxt.L, tc2n.L, tc2n.S, tcea1.L, tcea1.S, tcea2.S, tcea3.S, tceanc.L, tceanc2.S, tcf12.L, tcf12.S, tcf15.L, tcf15.S, tcf19.L, tcf19.S, tcf20.S, tcf21.S, tcf3.L, tcf3.S,
tcf4.L, tcf4.S, tcf7.S, tcf7l1.S, tcf7l2.L, tdg.S, tdp1.L, tdp2.S, tdrd3.S, tdrd9.L, tead1.S, tead2.L, tead2.S, tef.S, telo2.L, ten1.L, tent5b.S, tent5c.L, terf1.L, terf2.L, terf2.S, tert.L, tesc.S, tet2.L, tet2.S,
tet3.L, tet3.S, tfap2a.L, tfap2a.S, tfap2b.S, tfap2c.L, tfap2e.L, tfap2e.S, tfap4.L, tfap4.S, tfcp2.L, tfcp2l1.L, tfcp2l1.S, tfdp1.L, tfdp1.S, tfdp2.S, tfe3.L, tfe3.S, tfeb.S, tfec.L, tfip11.L, tfpt.L, tfpt.S, tgif1.L, tgif1.S,
tgif2.L, tgif2.S, tgm2.L, tgm2.S, thap1.L, thap1.S, thap11.L, thap5.S, thoc2.L, thoc2.S, thoc5.L, thoc5.S, thra.L, thra.S, thrb.S, thrsp.L, thrsp.S, thyn1.L, tia1.L, tial1.L, tial1.S, ticrr.L, ticrr.S, tigd5.L, timeless.S,
tiparp.L, tiparp.S, tipin.S, tjp3.L, tle1.S, tle2.L, tle4.S, tle5.L, tle5.S, tlk1.L, tlk1.S, tlk2.L, tlk2.S, tlx1.L, tlx3.L, tlx3.S, tma16.L, tmpo.L, tmpo.S, tmub1.S, tnfaip1.L, tnfaip3.S, tnk2.L, tnk2.S, tnks.S,
tnks2.S, tnpo1.L, tnpo1.S, tonsl.L, top1.2.S, top1.L, top2a.L, top2b.L, top2b.S, tox.L, tox.S, tox2.L, tox2.S, tox3.L, tox3.S, tox4.L, tox4.S, tp53bp1.L, tp53bp2.L, tp53bp2.S, tp53rk.S, tp63.L, tp63.S, tp73.L, tp73.S,
tpp2.L, tpp2.S, tpr.S, tprkb.L, tprkb.S, tpx2.L, tpx2.S, tra2a.L, tra2a.S, tra2b.S, tradd.L, traf4.L, traf6.L, traf6.S, traf7.L, traf7.S, trappc12.L, trappc12.S, trerf1.L, trerf1.S, trex2.S, trim24.L, trim24.S, trim28.L, trim28.S,
trim33.S, trim54.S, trim55.L, trim55.S, trim62.S, trim66.S, trim69.L, trim8.L, trim8.S, trip12.L, trip12.S, trip13.L, trip4.L, trmt5.L, trmt6.L, trmt6.S, trmt61a.L, trnau1ap.S, trpm6.L, trpm7.S, trps1.L, trps1.S, tsc2.L, tsc22d1.L, tsc22d1.S,
tsc22d3.L, tsc22d3.S, tsen2.L, tshz1.L, tshz1.S, tshz3.L, tshz3.S, tsn.L, tsnax.S, tspyl2.L, tspyl2.S, tsr1.L, ttf2.S, tubd1.L, tubz1.L, twist1.S, txndc9.L, txnl4a.S, txnl4b.S, txnrd3.L, u2af1.L, u2af1.S, u2af2.L, u2af2.S, u2surp.L,
u2surp.S, uba2.L, uba2.S, uba5.S, uba52.S, ubap2.L, ubap2.S, ubap2l.S, ubash3b.L, ubash3b.S, ubb.L, ubc.L, ubc.S, ube2i.L, ube2i.S, ube2o.S, ube2t.S, ube2z.L, ube2z.S, ube3a.L, ube3a.S, ube4b.L, ubl4a.S, ublcp1.S, ubp1.L,
ubp1.S, ubqln1.S, ubqln4.L, ubqln4.S, ubr2.S, ubr5.S, ubtf.L, ubtf.S, ubxn2a.L, ubxn2b.L, ubxn7.S, uchl5.L, uchl5.S, uckl1.L, uckl1b.S, uhrf1.S, uhrf2.L, uhrf2.S, unc45a.L, uncx.S, ung.L, upf3a.L, upf3b.L, upf3b.S, uprt.L,
uprt.S, uri1.L, uri1.S, usb1.L, usf1.S, usf2.L, usf2.S, usp15.L, usp15.S, usp21.S, usp22.L, usp22.S, usp25.L, usp28.L, usp3.L, usp3.S, usp31.L, usp31.S, usp39.L, usp39.S, usp4.L, usp4.S, usp43.L, usp45.L, usp48.L,
usp49.S, usp7.S, usp8.L, usp8.S, utp3.S, vax1.L, vax1.S, vax2.L, vax2.S, vcpip1.L, vcpip1.S, vdr.L, vdr.S, vegt.S, ventx1.2.L, ventx1.S, ventx2.2.L, ventx2.2.S, ventx2.L, ventx2.S, ventx3.2.L, ventx3.2.S, vezf1.L, vezf1.S, vezt.L,
vezt.S, vgll1.L, vgll1.S, vgll2.L, vgll2.S, vgll3.L, vhl.L, virma.L, virma.S, vps72.L, vsx1.S, vsx2.L, wac.L, wac.S, wapl.L, wapl.S, was.L, was.S, wasl.L, wasl.S, wbp11.L, wbp11.S, wbp4.L, wbp4.S, wdr11.L,
wdr12.S, wdr18.S, wdr20.L, wdr20.S, wdr26.L, wdr33.L, wdr33.S, wdr37.S, wdr43.L, wdr43.S, wdr47.L, wdr47.S, wdr77.S, wdr82.L, wdr82.S, wee1.L, wee1.S, wee2.S, whr1.L, wiz.L, wiz.S, wrn.L, wrnip1.L, wt1.L, wt1.S,
wtap.S, wwp1.L, wwp1.S, wwp2.L, wwp2.S, wwtr1.L, wwtr1.S, xab2.L, XB1011895.L, XB22064855.L, XB5726464.S, XB5772961.S, XB5799681.L, XB5832479.L, XB5832479.S, XB5867546.L, XB5900552.L, XB5904899.L, XB5920187.S, XB5939409.L, xbp1.L, xiap.L, xicof6.1l.L, xndc1n.L, xnf7.L,
xnf7.S, xpc.L, xpo1.L, xpo1.S, xpo4.L, xpo4.S, xpo5.S, xpo6.L, xpo6.S, xpo7.L, xpo7.S, xpot.S, xrcc1.L, xrcc3.L, xrcc4.L, xrcc5.L, xrcc6.L, xrn2.L, yae1.L, yaf2.L, yaf2.S, yars1.L, yars1.S, ybx1.L, ybx1.S,
yeats2.L, yeats4.L, yeats4.S, yju2.L, yju2b.L, ylpm1.L, ythdc1.L, ythdf2.L, ythdf2.S, yy1.L, yy1.S, zbed10.S, zbed4.L, zbed4.S, zbtb1.L, zbtb1.S, zbtb10.L, zbtb10.S, zbtb11.L, zbtb11.S, zbtb12.L, zbtb14.L, zbtb14.S, zbtb16.L, zbtb16.S,
zbtb17.S, zbtb18.L, zbtb18.S, zbtb2.L, zbtb2.S, zbtb20.L, zbtb20.S, zbtb21.L, zbtb21.S, zbtb22.L, zbtb22.S, zbtb24.L, zbtb25.L, zbtb25.S, zbtb26.L, zbtb26.S, zbtb3.L, zbtb3.S, zbtb33.L, zbtb34.L, zbtb34.S, zbtb35.L, zbtb35.S, zbtb37.L, zbtb37.S,
zbtb38.L, zbtb38.S, zbtb39.L, zbtb39.S, zbtb40.L, zbtb41.L, zbtb42.L, zbtb42.S, zbtb43.L, zbtb43.S, zbtb44.L, zbtb44l.L, zbtb45.L, zbtb45.S, zbtb46.L, zbtb46.S, zbtb47.L, zbtb47.S, zbtb48.L, zbtb48.S, zbtb49.L, zbtb5.L, zbtb5.S, zbtb6.S, zbtb8a.L,
zbtb8a.S, zbtb8b.L, zbtb8b.S, zbtb9.L, zbtb9.S, zc3h10.L, zc3h10.S, zc3h14.L, zc3h15.L, zc3h15.S, zc3h3.L, zc3h6.S, zc3hc1.L, zc3hc1.S, zcchc7.L, zcchc7.S, zcrb1.L, zeb1.L, zeb1.S, zeb2.S, zfat.L, zfhx2.L, zfhx3.L, zfhx3.S, zfp282l.S,
zfp36.L, zfp36l1.L, zfp36l1.S, zfp36l2.2.L, zfp36l2l.S, zfp64.L, zfp64.S, zfp91.L, zfp91.S, zfpm1.L, zfpm1.S, zfpm2.L, zfr.L, zfr.S, zfx.L, zfx.S, zgrf1.L, zhx1.L, zhx1.S, zhx2.L, zhx2.S, zhx3.L, zhx3.S, zic1.L, zic3.L,
zic4.S, zic5.L, zkscan8.L, zkscan8.S, zmat2.L, zmat2.S, zmat4.S, zmat5.L, zmat5.S, zmcm3.L, zmiz1.L, zmiz2.L, zmiz2.S, zmynd11.L, zmynd11.S, znf142.L, znf143.L, znf143.S, znf148.L, znf148.S, znf16.S, znf177.S, znf207.L, znf208.L, znf217.L,
znf217.S, znf219.L, znf229.L, znf229.S, znf234.L, znf235.L, znf236.L, znf250.L, znf250.S, znf251l.L, znf268.L, znf276.S, znf280d.L, znf281.L, znf281.S, znf282.L, znf282.S, znf292.L, znf292.S, znf319.L, znf319.S, znf326.L, znf326.S, znf33a.L, znf341.L,
znf362.L, znf362.S, znf366.L, znf367.L, znf384.L, znf385a.L, znf385a.S, znf385d.L, znf395.L, znf395.S, znf397.L, znf407.S, znf408.S, znf41.S, znf410.L, znf462.L, znf462.S, znf48.L, znf484.L, znf503.L, znf503.S, znf507.S, znf512b.S, znf516.L, znf516.S,
znf518a.L, znf521.S, znf526.L, znf526.S, znf532.L, znf534.L, znf536.L, znf568.L, znf569.L, znf574.S, znf577.L, znf577.S, znf581.L, znf581.S, znf585a.L, znf585b.L, znf585b.S, znf587.L, znf587.S, znf592.S, znf593.L, znf593.S, znf618.S, znf622.L, znf622.S,
znf628.L, znf628.S, znf639.S, znf644.L, znf644.S, znf653.L, znf653.S, znf654.L, znf665l.L, znf665l.S, znf668.L, znf674.S, znf684.L, znf684.S, znf687.L, znf687.S, znf706.L, znf706l.L, znf706l.S, znf71.L, znf710.L, znf710.S, znf711.L, znf711.S, znf740.L,
znf740.S, znf750.S, znf770.L, znf770.S, znf782.S, znf81.L, znf81.S, znf830.S, znf84l.L, znf850.L, znf852.L, znf852.S, znf865.L, znf883l.L, znfx1.L, znhit1.S, znhit3.L, zranb2.L, zranb2.S, zrsr2.L, zscan29.L, zup1.S, zw10.L, zw10.S

Genes annotated directly: located in, ISS; IEA (298):
flcn.S, cdca5.S, cul3.S, smyd2.L, cnot6l.L, usp10.L, ilf3.L, stk3.S, znf750.L, ufsp2.L, smu1.S, pabpn1.L, eeig1.L, cpsf6.S, tdrd3.L, rbbp4.S, rbm22.S, cdin1.L, foxc1.L, bap1.L, hes4.S, gnl3.L, birc5l.L, agtpbp1.L, slc39a9.S,
clns1a.S, bag6.S, inka1.S, armc8.L, cbll1.S, brd4.L, prmt6.S, gatad1.L, spop.L, spast.S, smyd2.S, nudt21.L, nr2c1.S, spdyc.L, rnmt.L, pclaf.S, sox13.S, foxi1.L, cwc15.S, mettl16.L, dxo.L, mrtfa.S, ufm1.L, catip.L, sox1.S,
ctbp2l.S, polb.S, znf703.L, grb2.L, birc5l.S, ercc4.L, snrpd3.L, brd4.S, ncbp3.L, rbbp7.L, rfx7.L, ddx1.L, sox7.L, actr6.L, acbd6.S, mysm1.L, arpc3.L, cibar1.L, alkbh6.L, foxn4.S, ebf3.L, ets1.S, sox18.L, mab21l2.S, tesc.L,
hormad1.S, nr2c1.L, hes7.L, nabp2.L, rest.S, foxi2.L, mettl1.L, sde2.S, naa50.S, tbp.L, babam1.L, apc.L, pwwp2a.S, dhx9.L, hdgfl2.L, ints13.S, pax3.S, zfp36l2.L, ikzf5.L, rbmx.S, foxi3.2.L, hes2.L, actr3.L, tbpl1.L, setd6.L,
rnf126.L, ranbp9.L, alx1.L, cops5.S, terf2ip.L, dtl.S, hhex.L, abraxas1.S, cul3.L, slc39a9.L, loxl2.L, ptf1a.L, egr1.S, brd9.L, pus10.S, ctbp1.L, ntaq1.S, grb2.S, ccna2.S, pds5b.S, qtman.S, hdac3.S, birc5.L, anp32a.L, zfp36l2.S,
fmr1.S, azin2.S, sf3b1.S, mab21l2.L, batf.L, pola1.S, gpkow.S, hes4.L, pax3.L, macrod2.S, ecsit.S, psme4.L, spop.S, dusp29.S, prmt1.L, insm1.L, ccnf.L, pnrc2.L, rnf168.L, carm1.S, cwc15.L, cibar1.S, actb.L, nabp2.S, inka1.L,
dntt.L, sox18.S, trim33.L, shoc2.S, fmr1.L, foxo3.L, tcf21.L, fem1b.L, snai1.S, chek1.S, foxe1.L, wdr1.S, babam2.L, tigar.S, dcun1d3.L, id2.L, spdyc.S, rtraf.L, snu13.S, meox2.L, usp44.L, baz1a.S, prmt7.L, hikeshi.L, cmtr1.S,
thoc7.S, psmc5.S, esrp1.L, phactr1.S, pax2.L, fbxo5.L, rag1.S, rlim.S, eif4e1b.S, prmt1.S, purb.S, pax5.L, rbm5.L, lmo1.S, hes1.S, cdca5.L, dtwd1.L, arl3.S, meis3.S, cdk5.L, gtf2b.L, skic8.L, foxi2.S, syf2.S, fbxl17.L,
shfl.L, prpf31.S, atoh7.S, snrpf.S, rad51.S, plaa.S, pih1d1.L, kdm2b.L, hus1.L, rad51.L, rbm5.S, snrnp70.L, purb.L, egr1.L, id2.S, psmg2.L, vsx1.L, rest.L, dtl.L, exo1.S, rlim.L, tdrp.L, arpc2.L, foxm1.S, rnf10.S,
ogdh.S, mybl1.L, casc3.L, ccnd1.L, rnf126.S, ntmt1.L, dusp1.S, alyref.L, rbpms2.S, smarcal1.L, lhpp.S, bag6.L, fto.L, sox2.L, cnot6l.S, osgep.L, pnrc2.S, pds5b.L, dnd1.L, plk1.S, ldb2.L, meis3.L, aurkb.S, rela.L, usp16.L,
znf703.S, wdr4.S, sfr1.L, naa30.S, prpf38a.S, cwc22.S, brcc3.L, foxj1.2.L, cipc.S, lmx1b.S, aurkb.L, ncbp2.L, znf207.S, zgpat.L, gapdh.S, foxi3.L, sox17a.S, yap1.S, sprtn.S, adi1.L, prmt2.L, hapstr1.S, usp10.S, tal1.S, arpc5.L,
lmo2.S, sox9.L, yap1.L, naa20.S, dbr1.L, ntmt1.S, dbr1.S, ran.L, atoh7.L, lrwd1.L, stk4.S, lyn.L, cops9.S, wdr37.L, nlk.2.S, mettl14.L, samhd1.L, mastl.L, donson.L, maf1.L, hes1.L, smc5.S, usp44.S

Genes annotated directly: located in, ISS (30):
- lin28a.S (lin-28 homolog A S homeolog)
- cirbp.L (cold inducible RNA binding protein L homeolog)
- fgf13.L (fibroblast growth factor 13 L homeolog)
- spdl1.S (spindle apparatus coiled-coil protein 1 S homeolog)
- btg1.S (B-cell translocation gene 1, anti-proliferative S homeolog)
- spdl1.L (spindle apparatus coiled-coil protein 1 L homeolog)
- mau2.S (MAU2, sister chromatid cohesion factor S homeolog)
- irs4.S (insulin receptor substrate 4 S homeolog)
- cdk4.S (cyclin-dependent kinase 4 S homeolog)
- pik3r1.S (phosphoinositide-3-kinase regulatory subunit 1 S homeolog)
- mdfic.S (MyoD family inhibitor domain containing S homeolog)
- fxr1.L (FMR1 autosomal homolog 1 L homeolog)
- cpeb1.L (cytoplasmic polyadenylation element binding protein 1 L homeolog)
- jmjd6.S (jumonji domain containing 6 S homeolog)
- cpeb1.S (cytoplasmic polyadenylation element binding protein 1 S homeolog)
- naa38.L (N(alpha)-acetyltransferase 38, NatC auxiliary subunit L homeolog)
- prdm13.L (PR domain containing 13 L homeolog)
- alkbh5.L (alkB homolog 5, RNA demethylase L homeolog)
- naa38.S (N(alpha)-acetyltransferase 38, NatC auxiliary subunit S homeolog)
- skic3.L (SKI3 subunit of superkiller complex L homeolog)
- fbl.S (fibrillarin S homeolog)
- jmjd6.L (jumonji domain containing 6 L homeolog)
- irs1.L (insulin receptor substrate 1 L homeolog)
- usp12.L (ubiquitin specific peptidase 12 L homeolog)
- rgn.L (regucalcin L homeolog)
- fxr1.S (FMR1 autosomal homolog 1 S homeolog)
- setd1b.S (SET domain containing 1B S homeolog)
- prkci.L (protein kinase C iota L homeolog)
- chfr.L (checkpoint with forkhead and ring finger domains, E3 ubiquitin protein ligase L homeolog)
- usp12.S (ubiquitin specific peptidase 12 S homeolog)

Genes annotated directly: located in, IEA; ISS (35):
- crx.S (cone-rod homeobox S homeolog)
- ddb1.S (damage-specific DNA binding protein 1 S homeolog)
- esr1.L (estrogen receptor 1 L homeolog)
- gli3.L (GLI family zinc finger 3 L homeolog)
- hnf1b.S (HNF1 homeobox B S homeolog)
- inip.S (INTS3 and NABP interacting protein S homeolog)
- irx1.S (iroquois homeobox 1 S homeolog)
- irx2.L (iroquois homeobox 2 L homeolog)
- irx4.L (iroquois homeobox 4 L homeolog)
- irx4.S (iroquois homeobox 4 S homeolog)
- irx5.L (iroquois homeobox 5 L homeolog)
- khdc4.L (KH domain containing 4, pre-mRNA splicing factor L homeolog)
- mcm10.L (minichromosome maintenance 10 replication initiation factor L homeolog)
- nap1l1.L (nucleosome assembly protein 1 like 1 L homeolog)
- ncoa2.S (nuclear receptor coactivator 2 S homeolog)
- nr4a1.L (nuclear receptor subfamily 4 group A member 1 L homeolog)
- pbx2.L (pre-B-cell leukemia homeobox 2 L homeolog)
- rbm8a.L (RNA binding motif protein 8A L homeolog)
- rbm8a.S (RNA binding motif protein 8A S homeolog)
- rbpj.S (recombination signal binding protein for immunoglobulin kappa J region S homeolog)
- rnf8.L (ring finger protein 8, E3 ubiquitin protein ligase L homeolog)
- rnf8.S (ring finger protein 8, E3 ubiquitin protein ligase S homeolog)
- rpa1.L (replication protein A1 L homeolog)
- rpa2.L (replication protein A2 L homeolog)
- rpa2.S (replication protein A2 S homeolog)
- runx1.L (RUNX family transcription factor 1 L homeolog)
- sesn1.L (sestrin 1 L homeolog)
- setdb2.S (SET domain bifurcated 2 S homeolog)
- tbxt.S (T-box transcription factor T S homeolog)
- tfap2b.L (transcription factor AP-2 beta L homeolog)
- tipin.L (timeless interacting protein L homeolog)
- wtap.L (WT1 associated protein L homeolog)
- zic2.S (Zic family member 2 S homeolog)
- zic4.L (Zic family member 4 L homeolog)
- zic5.S (Zic family member 5 S homeolog)

Genes annotated directly: is active in, ISS | located in, ISS; IEA (6):
dyrk1a.S stat3.2.L stat3.L zc3h14.S zranb1.L zranb1.S

Genes annotated directly: is active in, ISS | located in, IEA (14):
ints9.S, ring1.L, dnmt1.L, dnmt1.S, znf652.S, ints6.L, ctps1.S, spsb3.L, znf652.L, ints6.S, ctps1.L, ints4.L, ring1.S, ints8.S
